Pathway: S-adenosyl-L-methionine cycle II
Species: Mus musculus
Database: MouseCyc, ConsensusPathDB

Genes (8):
Ahcy, Ahcyl, Ahcyl1, Ahcyl2, ENSMUSG00000104463, Mat1a, Mat2a, Mat2b
